# cytoplasm (part 4 of 4)

Organism: Arabidopsis thaliana
Source: Gene Ontology annotations
Aspect: cellular component
Further genes annotated only to more specific terms: 9946
Evidence codes: EXP inferred from experiment; HDA high-throughput direct assay; IBA biological aspect of ancestor; IDA direct assay; IEA electronic annotation; IPI physical interaction; ISM sequence model; ISS sequence or structural similarity; NAS non-traceable author statement; TAS traceable author statement

The contents of a cell excluding the plasma membrane and nucleus, but including other subcellular structures.

Genes annotated directly: located in, ISM, continued:
CAD2, CAD3, CAD5, CAD6, CAD9, CCH, CCOAMT, CCT1, CDL1, CEF, ChlAKR, CHLM, CID11, CID13, CID8, CID9, CIP1, CIPK2, CIPK4, CLASP, CLC2, clpP, COI1, CORI3, CPA,
CPN10, Cpn60alpha2, Cpn60beta4, CSA1, CVL1, CVP2, cycp3;1, CYCP4;2, DA1, DAA1, DAR4, DAR6, DAR7, DCAF1, DCF, DGK1, DGK2, DIN10, DIN11, DIN9, DIS1, DJ1D, DMR6, DRB4, DRB5,
DRIP1, DRIP2, DTX35, DUF5, DWA1, EB1a, EB1B, EB1C, eEF-1Bb1, EFE, EICBP.B, EIF2 ALPHA, EIF2 GAMMA, EIF4B2, EIF4G, eIFiso4G2, ELF5A-1, ELF5A-3, ELI3-1, ELI3-2, EM1, emb1579, emb2386, EMB2421, EMB2785,
ERS, ESC, ESP4, EVE1, EXO70A3, EXO70G1, EXO84B, F3H, FAB1A, FAB1B, FACT, FAS1, FBA4, FBA5, FBA6, FBA7, FBA8, FC2, FDM1, FDM2, Fes1B, FHIT, FIO1, FKGP, FLOT1,
FLS2, FLS3, FLS4, FLS5, FLS6, FQR1, FRA3, G6PD5, G6PD6, GA20OX2, GA20OX3, GA20OX4, GA20OX5, GA2OX2, GA2OX4, GA2OX6, GA3OX3, GAMMA CA1, GAMMA CA2, GAMMA CA3, GAMMA-TIP, GAPA-2, GCL1, GDH1, GDH2,
GDI, GDI1, GDI2, GEA6, GER1, GER2, GFAT, GGP1, GGP3, GGT1, GIK, GLCAK, GlcNAc1pUT1, GLY1, GLYI7, GLYI8, GOX1, GPDHC1, GPX2, GPX4, GPX8, GSA1, GSTL1, GSTL3, HAB2,
HAL3A, HAOX1, HBP5, HEME1, HGO, HIP1, HIPP20, HIPP22, HIPP27, HIR1, HISN6B, HL, HMT-1, HMT2, HMT3, HOG1, HOL1, HOL2, HOL3, HPA1, ICL, IDH-IV, IDN2, IMPL2, INT1,
INT3, IP5PII, IQD28, IQD31, iqd8, IRE, ISPD, ITN1, J2, J3, JRG21, KAB1, KAI2, KAT5, KCS1, KCS10, KCS11, KCS13, KCS14, KCS15, KCS16, KCS17, KCS2, KCS20, KCS4,
KCS6, KCS9, KEG, KIS, KUP10, KUP11, LAF3, LAP5, LAP6, LARP1a, LAZ5, LDOX, LHT1, LigB, LIP2, LOX5, LPP2, LPP3, LRB1, LSF2, LST8-1, LST8-2, LTI65, LUG, LWD2,
MAP70-1, MAP70-2, MAP70-3, MAP70-5, MDAR1, MDAR4, MEE13, MEE22, MEE31, MEE5, MEE69, MES12, MES13, MES15, MES7, MFP2, MLP28, MLP34, MMZ2, MORF4, MPB2C, MS2, MSS1, MTN1, MTPB1,
NADK1, NAPRT1, NAPRT2, NATA1, NEK1, NEK2, Nek7, NERD, NET1C, NET4A, NHX5, NHX6, NIC1, NIP4;2, NLA, NLP1, NodGS, NP1, NP2, NPL41, NQR, NRAMP3, NRAMP4, NRB4, NRT2.5,
NS1, NS2, NSP1, NSP2, NSP3, NSP4, NSP5, NUDT10, NUDT2, NUDT5, OLEO3, OPT2, OPT3, OPT5, OPT6, OPT8, OPT9, PAM1, PANC, PANK1, PANK2, PAP14, PAP16, PAP28, PCR1,
PCR2, PDX1L4, PEN3, PEX1, PGY1, PGY2, PHF1, Phox3, PHR1, PHT1;1, PHT1;2, PHT1;3, PHT1;4, PHT1;5, PHT1;7, PIP2;8, PIP5K1, PIP5K2, PIP5K6, PIPK10, PIR121, PIT1, PLDP1, PLIM2b, PLIM2c,
PMAT1, PMAT2, PMD1, PMI15, POB1, POK2, POP2, PP2-A6, PP2-A8, PP2A, PPI1, PPI2, PRAF1, PRMT6, PROPEP2, PROT1, PROT2, ProT3, PRR1, PRR2, PUB29, PUB43, PUB54, PUP10, RABA2D,
RABA6a, RABG3A, RAD51B, RAD51D, RBP1, RBP47C, RBP47C', RD2, RFI2, RGP3, RGP4, RH8, RID3, RING, RING1A, RLK902, RLM3, RMA2, ROPGAP3, RPL18AA, RPL23AA, RPL23AB, RPL27AB, RPL34, RPN10,
RPP1, RPS5A, RPS5B, RR1, RR12, RR14, RR17, RR18, RR19, RR20, RR3, RS27A, RS31a, RS41, RSH2, RWP1, SAC9, SAHH2, SAL2, SAY1, SDN1, SDN2, SDN3, SDR2, SDR3,
SDR4, SDR5, SDT, SEC6, SEX4, SFGH, SFP1, SHM3, SHT, SIK1, SIP1, SIP2, SIR, SLD1, SLOMO, SNF7.1, SNF7.2, SOM, SOS4, SOUL-1, SPCH, SPX2, SPX3, SR34, SRG1,
SRT1, SRT2, STL2P, STP1, STS, SUC1, SUC2, SUC5, SUF4, SULTR3;1, SUR1, SVB, SWAP70, SYNC1, SYNC3, TAP46, TAT3, TAT7, TCP9, TDX, TEL1, TEX1, TH9, THA1, THFS,
THIC, TIP3;1, TIP4;1, TIR1, TLP11, TLP6, TLP8, TNO1, TPL, TPPC, TPPD, TPPE, TPPF, TPPG, TPPH, TPPI, TPR1, TPR3, TPR6, TPR9, TPS10, TPS11, TPS2, TPS4, TPS7,
TPS8, TPS9, TRM82, TSK, TT4, TTN1, UAP56b, UBA2A, UBC5, UBP11, UBP27, UBP3, UBP4, UBP8, UDG4, UGD1, UGD2, UGD3, UGT78D3, UMAMIT12, UPL4, URE, URED, UREF, UREG,
UTR2, UVR8, VFB3, VHA-A, VHA-A1, VHA-A2, VHA-A3, VLN1, VLN2, VLN5, VPS20.1, VPS20.2, VPS22, VPS24.2, VPS25, VPS60.1, VPS60.2, VPS9A, VPS9B, WAVE2, WIT2, WLIM1, WLIM2b, WRKY18, WRKY19,
WSIP2, WYR, XBAT33, XERO1, XRCC3, YLS5, YSL1, YSL3, ZAC, ZCF125, ZIF1, ZYP1a

Genes annotated directly: is active in, IBA | located in, IEA (135):
AAK6, ADSS, APG7, AR401, ARL, AT1G01320, AT1G16270, AT1G16350, AT1G22670, AT1G26220, AT1G30580, AT1G35625, AT1G35630, AT1G52870, AT1G55090, AT1G56050, AT1G71980, AT1G77370, AT2G03750, AT2G14860, AT2G22690, AT2G25950, AT2G27570, AT2G36810, AT2G37020,
AT2G38680, AT2G41980, AT2G42770, AT3G08943, AT3G09440, AT3G18860, AT3G24570, AT3G45070, AT3G46920, AT3G58140, AT3G61790, AT4G03410, AT4G04402, AT4G09560, AT4G12770, AT4G25280, AT4G26310, AT4G27340, AT4G30910, AT5G04710, AT5G09630, AT5G16880, AT5G19710, AT5G19750, AT5G20500,
AT5G48350, AT5G57610, AT5G60160, AT5G60590, AT5G63290, AT5G64490, ATMAP65-6, BAG1, BAG2, BAG3, BAG4, CARB, CAT1, CDPK2, CDPK6, CIP111, CLPB4, COG0212, CPK4, CRK3, CSN5A, CSN5B, CYSD1, CYSD2, DCL2,
DFB, DFC, DJ1A, DJ1B, DJ1C, DRP5A, DSPTP1, ECT10, ERH3, FU, GRIK1, HEMC, HIT3, Hsp70b, ISU1, ISU3, KDR, LAP2, MAP65-4, MAP65-5, MAP65-7, MAP65-8, MAP65-9, MDH, MPK6,
MYA1, MYA2, NOXY38, NSI, OASA1, OASB, OVA5, OVA6, PFK4, PFK5, PLE, PMP22, PSD, PUM15, PUM22, PUM25, PUM6, RMR1, RPN13, SHM6, SHM7, SINAT2, smB, SOT7, ST2A,
ST2B, ST4B, TTN5, UBQ10, UPF3, UVR3, VTC2, VTC5, XIB, XIE

Genes annotated directly: is active in, IBA | located in, ISS; IEA (13):
- ROXY2 (Thioredoxin superfamily protein)
- ORS1 (ORGAN SIZE-like protein)
- RCAR1 (regulatory component of ABA receptor 1)
- AT2G31100 (alpha/beta-Hydrolases superfamily protein)
- ELO1 (Paxneb protein-like protein)
- PYL10 (PYR1-like 10)
- PYL13 (PYR1-like 13)
- AT4G26120 (Ankyrin repeat family protein / BTB/POZ domain-containing protein)
- AT2G44140 (Peptidase family C54 protein)
- AT1G06250 (alpha/beta-Hydrolases superfamily protein)
- AT3G14160 (2-oxoglutarate-dependent dioxygenase family protein)
- PYL7 (PYR1-like 7)
- GCN2 (protein kinase family protein)

Genes annotated directly: is active in, IBA (830):
ANNAT3, AT1G07740, MC6, PMSR3, SAC3B, AT5G62560, AT2G25760, AT3G19100, TIC55-II, AT5G46000, AT5G44500, FRB1, AT5G28460, AT5G35170, AT2G37980, AT1G49180, BT3, AT3G49320, AT1G01760, AT3G56760, PSAT, AT2G31725, CYCB2;1, AT1G31850, HT1,
IAGLU, AT1G56310, AT2G26135, PI-4KBETA1, SCO3, SRO1, GLA1, TTL4, UGT85A1, AT4G13730, AT2G41835, AT1G49580, AT4G38480, PLR1, AT5G14430, GSK1, UPL2, SK42, UKL3, BRIZ2, CYCB1;4, AT2G44500, RCF3, ARI8, AT3G56080,
AT4G23950, AT4G14360, CAM9, AT3G18020, AT4G23895, CPK26, DRP3B, AT1G52110, AT1G33170, AT1G52120, AT5G20440, AT1G26500, PUB8, AT1G71360, SK16, AT4G28080, EMB2729, FUG1, TEJ, GALS3, XIF, NACA5, VPS34, RAN3, UGT76E11,
AT5G63120, AT2G17525, PUB9, MSRA5, ADT4, AT4G36550, AT5G25030, PRT6, SK15, CML41, QWRF8, ARFD1B, AT3G03440, SK 11, AT3G12440, TSB1, AT1G18550, WAG1, ASE3, AT5G06050, MPK16, AT1G58280, MEKK1, ty2, DRP3A,
UPL1, AT5G36230, AT3G30770, CDKD1;1, MAPKKK5, CYCD5;1, MKP1, AT5G40030, AT4G26485, AT3G50730, PPX2, APC6, AT1G21730, WES1, AT3G61520, AT1G04910, MSRB1, CM3, AT3G45540, UKL2, SK21, mtHsc70-1, PRK, CAT2, EMB1006,
GH3.4, RGTA1, DPD1, AT1G51580, AT1G11710, UXS1, NUDT4, CYCA3;3, AT5G61540, AT1G11800, emb2739, MPK7, CYCB2;2, PECT1, UGT74B1, SKdZeta, AT3G33530, WNK10, SK20, AT4G35140, AT1G22882, S6K2, AT3G01820, AT5G04060, SAC3C,
CPK21, UGT85A3, AT5G20220, AT5G36300, AT5G23340, AT1G52050, AT3G03000, AT2G21420, RECQ4B, PKP-ALPHA, MPK12, AT3G03940, CPK2, TUA4, MC8, ZWI, AT5G14500, AT1G50510, EMB3103, RUB3, AT1G27880, UKL4, MAPKKK9, RECQI1, SAE2,
EMB976, PUB39, AT3G30300, AAR3, CAM8, AT3G62380, VIIIB, ANN5, AT5G38010, UGT76C2, AtS40-3, AT5G10070, CM1, MAC3A, AT3G58830, AT3G12020, AT2G16710, AT5G09560, CDC27a, ATN1, DAW1, EMB2453, MPK10, AT1G52630, ACD1,
AT5G37160, MSRB8, AT3G55710, TPR14, ARFB1A, ANN6, AT3G27120, GH3.9, ADT2, AT3G44830, At3g63330, CDKD1;3, SCL30A, AT2G35410, AT3G26000, AT5G37340, AT1G32250, WEE1, UGT85A5, AT4G20310, AT5G64460, AT5G49850, AT5G02080, TUA2, SLY1,
AT1G15730, RAN-1, GID1B, AT1G23030, AT1G39070, AT3G12410, AT5G35950, ARI11, UGT84A4, ARI12, AT3G45570, AT1G15290, MC9, CPK23, AT5G60250, AT5G42190, TUA5, UGT76D1, AT3G54100, AT3G45555, FER4, CDC25, FER3, CDKB2;2, ERD3,
GSTF2, CPK15, AT1G55790, MAP3KA, AT4G37190, AT5G38550, PTAC17, CPK5, AT5G23910, DFL2, AT5G51470, AT3G10200, SBE2.2, SK41, HEN4, AT5G43620, AT5G56075, AT5G38040, AT1G57570, AT5G18330, PUB17, CKB1, TPR12, WNK3, ANNAT2,
AT3G45470, AT2G20616, AT1G67530, XPO1B, AT2G03280, AT5G67340, CYCD3;1, AT2G35390, UKL5, AT1G72810, FOLB3, AT3G01590, AT2G36480, ACD1-LIKE, TTL2, MPK1, CYCD2;1, AT3G61610, BRU6, AT4G12780, ARF1A1C, AT5G64030, AT5G05890, AT3G52980, CDKB1;2,
CPK1, XPO1A, SK19, CYCJ18, MRH2, UGT75B1, AT4G10440, ARI6, emb1997, IPK2BETA, ALPHA-VPE, AT1G04430, AT3G51070, PEP, AT4G02860, SEN2, GR-RBP3, AT3G62540, AT3G11950, AT2G45500, AT1G63855, AT1G11900, SDS, AT1G45100, AT2G36350,
YAK1, AT5G63390, AT2G25370, CYC3B, PGLP1, CYCD3;3, AT4G10480, SK8, AT1G31220, AT4G11270, PD1, SAE1B, CYSC1, MPK5, AT3G62320, AT5G59865, CPK30, THX, AT5G05880, FOLB1, LIN2, PSAT1, AT1G47610, PKP-BETA1, AT4G23050,
HCS1, ATJ1, AT4G18030, SBE2.1, PUB38, AT5G19030, MTHSC70-2, BNQ2, AT5G56060, AT5G52810, UGT84B1, QWRF2, AT5G49860, PUR4, AT1G62920, AT5G27950, PP2AA2, AT1G48670, MPK2, UGT84B2, GALS1, BNQ3, MPK11, QWRF6, CPK6,
KINESIN-12B, FTSZ2-2, JAL34, TSB2, RECQSIM, AT5G37950, AT2G45750, SHA, AT3G46690, CKB3, AT3G06200, AT4G33770, CYCB1;5, EMB2753, CYCD4;1, AT4G01400, CPK16, PRXIIF, AT3G43750, AT1G10095, AT1G22270, ANNAT4, AT1G27200, ADT6, AT2G25970,
AT5G35680, SAE1A, PMSR2, DIS2, IBR3, ARFA1D, TSD2, MPK14, AT1G09280, AT3G55700, GR, AT5G13360, CM2, ARFA1E, CYCB2;4, AT2G36260, AGC2-1, XIC, MSRB9, AXR1, AT5G22140, CPK13, NUDT21, ASE1, AT5G41970,
AT2G43720, AT2G36110, CKB2, AT3G46650, CH1, GSTF8, PRE1, CYCB1;1, CPK24, ARFC1, AT3G45560, ADF10, mMDH2, MPK17, GAMMA-VPE, PUB15, AT2G35130, ISU2, AT2G44530, AT1G20590, UGT74D1, RGTA2, AT1G29470, AT2G31790, AT5G04010,
CPK22, AT5G50180, AT3G45510, ITPK4, AT5G63010, QUA3, AT4G28010, SK7, AT5G48205, AT4G18375, CPK31, OTP43, AT3G12470, ATK5, AT5G57330, AT2G04750, RAN4, MSRB7, AT5G28370, AT3G12760, AT4G11690, PPCK1, AT4G19890, AT1G22460, AT3G46720,
AT1G48660, AT1G78190, AT5G45020, ASE2, NDPK3, CYCA2;3, AT5G49870, CPK28, AT5G14080, AT1G60095, AT1G52990, SK14, AT5G65400, AT4G19670, GH3.1, PGLP2, AT1G14020, AT5G66530, AT5G42310, AT5G37560, AT2G39750, MC1, UGT85A4, MEE11, WNK1,
AT1G05675, AT5G03560, PID2, NACA3, ADT1, PUB19, ARFB1B, AT5G05900, PYRB, TUA3, CCP2, AT4G00590, FER2, SCL30, ERD2, AT5G63080, CYCB2;3, IPK2a, AT2G20270, UBA1, COS1, AT3G23300, AT1G52000, UGT85A7, MC5,
AT1G52070, GYRA, PSP, AT3G02250, HST, CAP1, AT5G37870, UGT75B2, AT4G20920, AT5G15680, AT2G17630, MC7, CPK9, AT2G34340, AT5G55560, AT2G04520, DCL4, SK32, ADT5, CYCA2;4, AT1G62820, AT5G45360, BIG, CYCA2;1, ARK3,
WNK8, DELTA-VPE, AT5G13370, SBPASE, AT4G37420, AT1G55630, AT3G50720, WNK7, AT5G23540, AT1G31660, UGT84A1, AT1G80550, AT1G55550, AT5G18340, WAG2, AT5G63740, AT1G73980, AT4G17520, MAC3B, QUL2, AT4G40000, GrxC5, PP2AA3, AT3G49370, HBT,
TPR13, CPK20, CLPB2, ITPK1, NACA2, AT3G45577, QWRF4, PBS2, FOLB2, CPK27, AT3G12130, TTL1, AT5G62800, SHB, PEPKR2, RLF, UGT76E12, CRK1, GFA2, CYCB3;1, AT4G13110, MC3, AT5G66710, AT5G15740, AT3G12390,
MSRB2, AT5G42620, FTA, HCF152, AT1G55800, CPK18, AT1G03910, RECQ4A, TUA1, UGT74F1, AT2G36580, TY1, AT5G18140, QWRF9, AT5G38540, NHL8, AT5G07140, AT5G64380, SK9, AT1G52060, MSRB4, ARI3, ARI4, SCL28, BETA-VPE,
AT3G46700, AT2G25530, AT3G52960, AT5G13380, AT5G24430, MTO2, XIG, CYCD1;1, AXL, emb2411, PID, AUD1, AT5G14820, AT3G46680, AUL1, AT1G48860, AT4G39420, CYCB1;3, STR16, QWRF7, INH3, XLG1, FER1, AT1G26850, PnsB2,
AT5G48440, AT2G15980, MSRB3, PHOT2, TCH3, MPK9, AT1G36310, AT1G21660, XLG3, AT1G60130, SK10, UGT76C1, GID1C, AT3G61160, CDPK19, CPK25, UGT74F2, SR45, AT1G06690, AT5G14510, GRIK2, AT3G20150, AT5G59610, BIP1, ANNAT8,
RecQl3, AT3G13670, GK-1, GLE1, MEO, PMZ, PBS3, AT4G20760, AT4G26860, AT1G20410, AT4G12170, AT2G40280, AT3G07270, CML11, XLG2, AT4G39050, COAB, AT1G79540, AT5G38650, AT1G09935, UGT85A2, AT4G00750, NDF5, AT5G28237, AT3G58760,
AT5G15280, CS26, AT1G15860, AT2G17850, PRE5, PARG2, WNK9, AT2G22600, CYCD6;1, AT3G27290, AT3G60050, PRS3, CYCD3;2, DCL3, AT5G67290, ATMPK8, ARFB1C, PYR4, PMSR4, AT3G45990, CPK7, CARA, AT2G45300, HCEF1, MPK19,
EDA30, AT5G06210, UBA 2, AT1G69510, AT5G40720, THM1, GS2, AT3G12430, mMDH1, AT2G43200, CPK19, SLP1, AT5G13350, RECQL2, AT1G14170, AT3G12640, MPK15, CAT3, QWRF3, OASC, AT2G34300, AT4G14090, AT4G23900, AT2G21380, SEN1,
PPCK2, PDAT, AT5G18190, AT2G26130, ATK3, CYCD7;1, AT4G13000, MLS, AT1G33530, ANNAT7, ANNAT1, UGT84A3, BIP3, RSH3, ATHM2, AT1G27530, ATPK7, AT5G02830, GH3.3, AT1G60110, SK13, PI-4KBETA2, SGT1A, AT4G19880, AT3G49650,
ARF3, SK11, AT5G20430, FIM5, CDPK9, CDPK1, ATK2, AT5G35570, CYCA3;4, AT1G18530, DHS, CYCA3;1, TRX-M4, UXS4, AT1G22290, AT1G23160, PKp3, AT1G77260, AT3G07900, AT3G62010, EPR1, AT5G06670, ATMPK13, AT4G36520, CAM6,
MPK20, SK12, PPR40, AT1G66500, AT1G24330, D6PK, SK5, AT3G62470, AT5G22480, AT1G55803, BIP2, UGT76B1, CDKB2;1, HSP70, GR-RBP5, UGT74E2, IMPL1, AT2G39270, QUL1, AT3G50270, ARFD1A, AMK2, AT2G26610, MC2, UGT76E1,
AT3G25600, UGT76E2, AT1G66660, AT3G12460, PMSR1

Genes annotated directly: located in, IEA (812):
AAE13, AAO2, AAO3, ABCE1, ABCE2, ABCI19, ABCI20, ABCI21, ABH1, ABI3, ABO1, ACBP5, ACBP6, ADPG1, AGD1, AGD5, AGD6, AGD7, AIP2, ALA3, ALATS, AMSH1, AO1, AO4, AOX1A,
AOX1B, AOX1C, AOX1D, AOX2, APG12B, APG3, APK, APK3, APM1, APS2, ARAC9, ARD1, ARD3, ARD4, ASP3, ASP4, AT-HSFA5, AT-HSFA7B, AT1G01910, AT1G01940, AT1G02750, AT1G05785, AT1G06450, AT1G07615, AT1G09157,
AT1G11160, AT1G12230, AT1G13460, AT1G14200, AT1G14300, AT1G15280, AT1G15370, AT1G15810, AT1G15920, AT1G18335, AT1G18490, AT1G21150, AT1G21380, AT1G22200, AT1G22970, AT1G22980, AT1G23410, AT1G25260, AT1G27820, AT1G27890, AT1G29060, AT1G30070, AT1G30545, AT1G30550, AT1G30630,
AT1G30690, AT1G31730, AT1G31950, AT1G33350, AT1G33750, AT1G34570, AT1G36050, AT1G36390, AT1G36980, AT1G44180, AT1G44820, AT1G48040, AT1G48180, AT1G48800, AT1G48970, AT1G50000, AT1G50950, AT1G50970, AT1G51350, AT1G51560, AT1G52191, AT1G53780, AT1G53880, AT1G53900, AT1G55960,
AT1G56350, AT1G56380, AT1G58050, AT1G58060, AT1G60230, AT1G60970, AT1G61470, AT1G61960, AT1G61970, AT1G61980, AT1G61990, AT1G62010, AT1G62020, AT1G62085, AT1G62110, AT1G62120, AT1G62150, AT1G62490, AT1G62730, AT1G63140, AT1G64880, AT1G66020, AT1G66070, AT1G66430, AT1G67270,
AT1G67690, AT1G67780, AT1G70080, AT1G71150, AT1G71840, AT1G72160, AT1G72340, AT1G73875, AT1G74120, AT1G74350, AT1G77520, AT1G77530, AT1G77890, AT1G78930, AT1G79210, AT1G79220, AT1G79260, AT1G80620, AT1G80780, AT2G03270, AT2G04690, AT2G05830, AT2G16960, AT2G17190, AT2G18240,
AT2G18620, AT2G19790, AT2G19870, AT2G20930, AT2G21390, AT2G22230, AT2G23230, AT2G23400, AT2G23530, AT2G25355, AT2G25740, AT2G25830, AT2G26780, AT2G27740, AT2G29020, AT2G30020, AT2G31390, AT2G32070, AT2G34620, AT2G34730, AT2G34840, AT2G35920, AT2G36170, AT2G36300, AT2G36360,
AT2G39280, AT2G39620, AT2G41225, AT2G42670, AT2G43760, AT2G43850, AT2G44070, AT2G45380, AT2G45695, AT2G46290, AT2G46520, AT2G47020, AT2G47090, AT2G47870, AT3G01800, AT3G02290, AT3G02430, AT3G03180, AT3G03890, AT3G04490, AT3G05350, AT3G06320, AT3G07250, AT3G07300, AT3G07530,
AT3G07940, AT3G08740, AT3G08790, AT3G09800, AT3G10350, AT3G10540, AT3G11830, AT3G12850, AT3G13062, AT3G13120, AT3G13180, AT3G13230, AT3G14490, AT3G14510, AT3G14520, AT3G14530, AT3G14540, AT3G15750, AT3G16175, AT3G17250, AT3G18500, AT3G18680, AT3G18760, AT3G18870, AT3G20160,
AT3G20430, AT3G21140, AT3G21650, AT3G22290, AT3G23080, AT3G23310, AT3G23570, AT3G25013, AT3G25430, AT3G26340, AT3G26360, AT3G26730, AT3G27870, AT3G29110, AT3G29190, AT3G29410, AT3G29430, AT3G32030, AT3G32040, AT3G32920, AT3G42830, AT3G44240, AT3G46950, AT3G49080, AT3G49140,
AT3G49420, AT3G50860, AT3G51470, AT3G51670, AT3G52760, AT3G53580, AT3G55020, AT3G55840, AT3G56420, AT3G57810, AT3G58560, AT3G58580, AT3G58670, AT3G59290, AT3G59300, AT3G59830, AT3G60950, AT3G61080, AT3G61113, AT3G62240, AT3G62260, AT3G62930, AT4G02220, AT4G02660, AT4G08520,
AT4G08540, AT4G09160, AT4G09620, AT4G10260, AT4G11120, AT4G14000, AT4G14305, AT4G14600, AT4G15165, AT4G17260, AT4G18425, AT4G19650, AT4G20200, AT4G20230, AT4G20980, AT4G21820, AT4G22720, AT4G22740, AT4G24160, AT4G24310, AT4G24880, AT4G26550, AT4G27640, AT4G28706, AT4G29630,
AT4G31180, AT4G31480, AT4G31490, AT4G32175, AT4G32960, AT4G33060, AT4G33080, AT4G33905, AT4G34450, AT4G35910, AT4G36420, AT4G37110, AT4G38092, AT5G01430, AT5G01760, AT5G03345, AT5G03406, AT5G05010, AT5G05570, AT5G06120, AT5G06810, AT5G06811, AT5G07900, AT5G08390, AT5G09890,
AT5G10160, AT5G10960, AT5G11490, AT5G11710, AT5G11930, AT5G13520, AT5G13970, AT5G14580, AT5G16090, AT5G17010, AT5G17560, AT5G18230, AT5G18590, AT5G18790, AT5G18910, AT5G19150, AT5G20000, AT5G20610, AT5G23430, AT5G23550, AT5G23930, AT5G24060, AT5G24170, AT5G25080, AT5G25754,
AT5G25757, AT5G26360, AT5G26710, AT5G26830, AT5G27370, AT5G35960, AT5G37475, AT5G38640, AT5G38690, AT5G42470, AT5G43140, AT5G44320, AT5G44630, AT5G45113, AT5G46520, AT5G48700, AT5G48710, AT5G49120, AT5G49540, AT5G49800, AT5G51280, AT5G52270, AT5G52580, AT5G53045, AT5G53810,
AT5G54170, AT5G54660, AT5G55140, AT5G55580, AT5G56020, AT5G58784, AT5G59250, AT5G59410, AT5G59850, AT5G60730, AT5G60820, AT5G61970, AT5G63300, AT5G64730, AT5G64830, AT5G64950, AT5G65530, AT5G66050, ATARD2, AtATG18a, ATCOAE, ATE2F2, ATG12A, ATG18B, ATG18C,
ATP-PRT1, ATP-PRT2, atp9, atpH, ATR1, ATR2, ATRER1A, ATRER1C1, ATZW10, BAC2, BAM5, BAM6, BAM7, BCE2, BKI1, BLOS1, BLOS2, BMY2, BMY3, BPM3, BPM4, BPM5, BPM6, CAF1a, CAF1b,
CBL5, CBL8, CBP20, CDC20.3, CDC20.4, CDC48C, CFM2, CFM3A, CFM3B, CID3, CML30, CNX7, COP13, COP8, COP9, cox2, CP5, CPB, CPT, cPT1, cPT4, cPT5, cPT6, cPT8, cPT9,
CR88, CRB, CRCK1, CRCK2, CRCK3, CRF1, CRF2, CRF3, CRF4, CRF5, CRR4, CSLD2, CSLD3, CSLD4, CSLD5, CSN6A, CSN6B, DAU2, DBP1, DCI1, DEG7, delta-ADR, DELTA-TIP, DMP1, DMP2,
DMP7, DPA, DRT112, DSK2, DUT1, DWA3, E2F3, ECA3, ECT5, EDD1, EIF3A, EIF3G2, EIF3K, eIF6A, eIF6B, ELP6, EMB1025, EMB1030, EMB1241, emb1441, EMB1865, EMB1895, EMB2024, EMB2083, EMB2219,
EMB2247, EMB2423, emb2458, EMB2761, EMB3113, EMB3114, EMB3119, EMB3127, EMB93, Erv1, EXO70D1, EXO70D3, EXO70H2, EXO70H3, EXO70H4, EXO70H5, EXO70H7, FKF1, FTSH11, FTSH12, ftsh4, FUS12, FUS6, GAS41, GBF3,
GC6, GEK1, GGPS2, GGPS3, GGPS4, GGPS6, GGR, GHS1, GI, GLYR1, GLYR2, GNL1, GolS1, GolS10, GolS2, GolS4, GolS5, GolS6, GolS7, GRP2B, GS1, GUN1, HAB1, HAG2, HAI1,
HAI3, HCF109, HINT 2, HIT1, Hop3, HRS1, HSF A4A, HSF1, HSF3, HSFA1D, HSFA1E, HSFA2, HSFA6B, HSFA8, HSFB3, HSFB4, Hsp89.1, HSPRO2, IGMT1, IGMT2, IGMT3, IGMT4, IGMT5, ILR2, IPP1,
IPT2, IPT4, IPT9, KEU, KU70, KU80, LKP2, LOG1, LOG2, LOG3, LOG4, LOG5, LOG7, LpxD1, LpxD2, LSD1, MAG1, matK, MATR, MBF1C, MDA1, MEMB11, MEMB12, MKK5, MKK9,
MST1, MTPA1, MTPA2, MURE, NAC089, NADP-ME2, NADP-ME3, NAGK, NAGS2, NAP7, NBP35, NCBP, NFD1, NPSN11, NTMC2T2.1, NTMC2T4, NTRC, NUDT11, NUDT22, NUDX1, NUDX15, ORP3B, ORP3C, PAA1, PAB1,
PAB2, PAB3, PAB4, PAB5, PAB6, PAB7, PAC1, PAD1, PAD2, PAE2, PAO1, PAP10, PAS1, PAT2, PATL1, PATL2, PBA1, PBB2, PBC1, PBC2, PBE1, PBF1, PCAP1, pde191, PDIL1-1,
PDIL1-2, PDIL1-3, PDIL1-4, PDIL5-3, PDIL5-4, PDK1, PER1, PETC, PETE1, petG, PEX19-1, PEX19-2, PEX7, PFI, PGL1, PGN, PGP1, PGPS2, PGR7, PLDGAMMA2, PLDGAMMA3, PLP1, PLP4, PMI2, PP2CA,
PPa6, PPDK, PrfB3, PRMT1A, PSB27, psbI, psbJ, psbK, psbL, psbM, psbT, PTAC15, PUMP1, PYD1, PYD2, PYRD, RAB18, RABC2A, RABC2b, RAC10, RAC2, RANGAP1, RANGAP2, RBX1, REN1,
RER1B, RFC3, ROPGEF12, ROPGEF4, ROPGEF7, RP2, RPL21C, rpl33, rpl36, RPS10B, rps15, RPS15A, RPS19, rps19, rps8, RPS9, RPT1A, RPT3, RPT4A, RPT5B, RPT6A, RUB1, SCL13, SDP6, SEC10b,
SEC22, SERAT2;2, SFC, SHD, SHM1, SHOT1, SLO1, SNAP29, SNAP30, SNX1, SNX2a, SNX2b, SPL14, SPL3, SPL4, SPL5, SPL8, SPL9, SUMO5, SUS2, SYD, SYP23, SYP31, SYP71, SYP72,
SYP73, SYTA, SYTB, SYTC, SYTD, TAF14, TAR1, THI1, THY-2, TIF3H1, TKPR2, TMN6, TOC120, TOC132, Toc90, TPS12, TPS13, TPS21, TRA2, TRE1, TRX2, TS1, UBQ1, UBQ11, UBQ12,
UBQ13, UBQ14, UBQ3, UBQ4, UBQ5, UBQ6, UBQ7, UBQ8, UBQ9, UCP2, UGE1, ULT2, UNE18, UPP, VAMP714, VAMP723, VAMP727, VAMP728, VCL1, VFB1, VGT1, VIK, VOZ1, VPS26B, VPS35A,
VPS35B, VPS54, WEB1, WPP1, WPP2, WPP3, XRN4, YUC4, YUC6, ZAT, ZIP4, ZTL

Genes annotated directly: located in, IEA; ISM (339):
AT1G54310, HSP18.2, TIF3C2, AT2G15900, AT1G60080, AT1G76550, EXO70D2, AT5G20890, AT5G51830, MIOX5, LpxA, AT3G07750, AT5G09490, iPGAM2, MTO3, AT4G34670, GLTP3, AT1G04350, AT2G03780, AT1G54050, AT5G57960, TSF, RPSAb, KUOX1, EXO70F1,
AT1G07930, AT3G21460, AT3G13226, RPL3B, AT3G19630, AGD4, AT5G11900, AT5G10880, AT1G03400, AT5G55856, AT1G06030, AT5G07090, HSP17.6II, GolS3, AT1G43860, AT1G49350, AT5G09500, SRS, AT2G21130, GALK, PDX1.1, AGD2, AT4G33760, AT2G40660, AT3G12915,
AT3G07890, AT4G33370, GRXS13, AT1G79990, TSO2, E12A11, AT1G15240, BBC1, AT1G34030, SCAR4, AT3G08947, AT1G53540, TCP-1, AGD11, EMB1080, ROC2, AT5G15610, AT5G57210, APG5, APX1, RPS15, ATTRX4, APT5, IMPA-4, FLS1,
VPS35C, IMPA-6, AT1G74150, MIOX1, AT1G67680, AT2G36690, AQI, ATMDAR2, AT5G55855, GRX480, RPL18, GLTP2, AT4G36140, AT3G59480, OVA9, AT1G06620, AT4G15680, AT1G67650, EIF3C, PBD2, AT4G15670, AT5G43440, PDX2, TH8, AT5G18380,
SEC10, AT2G39670, iPGAM1, RP1, AT1G17960, AT1G04380, FPS2, ROC5, PAL2, RNR2A, UBL5, AT1G07920, HSP81-3, ARP8, AT5G47600, AT4G13720, AT1G06900, AT4G15700, AT4G10130, RPS18C, TPI, TPR2, AT2G41790, AT5G43910, AT4G18300,
NPSN12, AT3G11510, AT5G46090, AT5G19485, NPSN13, AT1G52360, Fes1C, SERAT1;1, IMPA-1, AT1G45000, ASP2, IMPA-7, HGPT, AT5G09510, MAK10, AT1G72730, SDE3, AT3G62950, ALDH11A3, AT2G29590, NTL, LOG8, AT5G43640, AT1G06020, HSP17.4,
NADP-ME1, SCN1, ERF1-2, AT3G58470, PPC1, AT2G43640, HSP17.6A, ROC3, Hop1, AT1G24510, PAL1, AT3G04780, AT5G58420, AT3G15980, TRX1, GlcNAc1pUT2, PAF2, IMPA-8, ADH1, AT4G14500, PRT1, HSP90.1, AT1G48540, TIF3B1, AT5G19720,
PGL5, AT5G42740, AT2G30830, GalAK, HSP81-2, ERF1-1, ERF1-3, AT1G75280, ABI1, APT3, EMB2296, ROL5, PMEAMT, AT4G26870, AT5G37350, AT3G18190, IMPA-9, AT2G30840, AT1G12070, EIF3G1, RPS28, AT5G59540, PDX1.2, AT1G59860, AT1G62450,
PPC4, TH7, PAF1, AT1G09300, AT1G17160, RRS1, AT2G44800, SOS2, PBG1, AT5G63070, PSD3, AT3G60290, AT4G31150, MDHAR, PPC3, PPC2, AT5G44520, AT4G01860, AT5G16070, AT3G16565, AT3G51210, Hsp70-15, AT2G36160, AT2G01690, MIOX4,
GRXS17, PAB8, APT4, PAL4, ECI1, AT2G17360, AT2G25450, BFT, AT1G06650, PBB1, SKB1, PSD2, PFL, TCTP, AT4G25740, RPS11-BETA, AT1G21160, AT5G43450, APT1, c-NAD-MDH3, PAG1, FPS1, GA2OX8, FKBP12, EXO70B1,
PGL2, AT2G36130, c-NAD-MDH1, MOS6, AT1G61780, ROC1, IBR10, MMT, AT3G04840, AT5G15140, BCAT4, AT1G73600, AT5G58510, AT4G14300, ATKDSA2, TRIP-1, AT1G80500, AT4G30800, AT3G49100, AT4G18460, AT1G18130, AT1G09150, AT1G30640, AT2G37290, AT2G19310,
AT1G05990, AT1G31910, AT5G50110, Hop2, CXXS2, AT2G24990, DRP4A, AT4G12230, PGL4, GN, PAL3, PUB23, AT5G01230, EIF4A-2, AT4G15690, MIOX2, PHS2, PIP, PDS1, NAGS1, AT1G01930, AT5G13830, GLTP1, EXO70H6, MEE51,
CXXS1, AT4G15660, PH1, c-NAD-MDH2, AT1G12000, AT1G06640, AT1G50110, AT2G43160, 2A6, AT4G21870, P5CR, AT4G08960, AT1G20950, AT1G07940, AtkdsA1, IMPA-5, AT5G52650, GLY2, AT1G03020, AT2G34970, RSR4, AT3G02200, AT3G02270, Hsp81.4, AT5G66120,
AT3G52580, LOX1, AT3G61400, AT3G57470, AT1G72550, AT5G59530, IMPA-2, AGD15, ATG3, PNG1, APT2, AT5G65860, PBD1, PAA2

Genes annotated directly: located in, ISS; IEA (48):
AT3G58390, AT5G42250, SUMO3, CSDP1, AT3G30580, AT4G33800, AT1G58460, PLDBETA2, PLDALPHA3, MIF2, AKR2B, AT4G29760, PEL1, AT5G10890, AT2G26190, PABN1, AT3G13600, AT5G38790, AT5G01170, AT5G18065, AT5G65260, AT4G31420, AT3G52870, AT1G67160, MAGO,
SPK1, ELP2, AT1G51670, AT2G41451, AT3G58480, PIA1, AT4G12820, RID2, DRL1, AT1G80000, NSH4, AT3G57200, PLDBETA1, TK1b, AT5G40090, MIF3, LARP1b, AT5G57010, AT3G59020, AT3G03730, AT3G12830, AT2G18410, APC11

Genes annotated directly: located in, ISS; IEA; ISM (37):
AT1G22430, AT1G22440, AT1G32780, AT1G48160, AT1G48900, AT1G64710, AT3G07690, AT3G58700, AT4G22110, AT5G10350, AT5G24760, AT5G45775, AT5G49500, COAD, EIF4A1, HB1, HB2, HOT5, LBO1, LOS1, MAT3, NDL2, NDL3, NSF, PDF2,
PGK, PGM2, PMM, RPL16A, RPL16B, RPL5B, RRP41, SAM-2, SAM1, TK1a, VPS46.1, VPS46.2

Genes annotated directly: is active in, IBA | located in, IEA; ISM (94):
- PUM5 (pumilio 5)
- GRF12 (general regulatory factor 12)
- AT5G50370 (Adenylate kinase family protein)
- emb1027 (Arginyl-tRNA synthetase, class Ic)
- SOT12 (sulfotransferase 12)
- UGP1 (UDP-GLUCOSE PYROPHOSPHORYLASE 1)
- PFK1 (phosphofructokinase 1)
- AT1G66530 (Arginyl-tRNA synthetase, class Ic)
- GRXC1 (Thioredoxin superfamily protein)
- DRG1 (developmentally regulated G-protein 1)
- GRF10 (general regulatory factor 10)
- AT4G27890 (HSP20-like chaperones superfamily protein)
- AT5G53850 (haloacid dehalogenase-like hydrolase family protein)
- DL1D (DYNAMIN-like 1D)
- AT4G26280 (P-loop containing nucleoside triphosphate hydrolases superfamily protein)
- AT1G76820 (eukaryotic translation initiation factor 2 (eIF-2) family protein)
- AT2G27700 (eukaryotic translation initiation factor 2 family protein / eIF-2 family protein)
- PUM17 (pumilio 17)
- PUM4 (pumilio 4)
- PUM11 (pumilio 11)
- AT1G72660 (P-loop containing nucleoside triphosphate hydrolases superfamily protein)
- GLN1.3 (glutamine synthetase 1.3)
- ST4A (sulfotransferase 4A)
- ST4C (sulfotransferase 4C)
- PUM19 (pumilio 19)
- AT1G79470 (Aldolase-type TIM barrel family protein)
- RNEE/G (RNAse E/G-like protein)
- GRF7
- PUM16 (pumilio 16)
- GSR 1 (uncharacterized protein)
- GLN1;4 (glutamine synthetase 1;4)
- SOT16 (sulfotransferase 16)
- AT1G04700 (PB1 domain-containing protein tyrosine kinase)
- CLPB3 (casein lytic proteinase B3)
- PUM3 (pumilio 3)
- AT3G56120 (S-adenosyl-L-methionine-dependent methyltransferases superfamily protein)
- MAP65-2 (microtubule-associated protein 65-2)
- GLN1;5 (glutamine synthetase 1;5)
- GF14 PHI (GF14 protein phi chain)
- AT1G29880 (glycyl-tRNA synthetase / glycine-tRNA ligase)
- DL3 (dynamin-like 3)
- DES1 (L-cysteine desulfhydrase 1)
- GRXC2 (Glutaredoxin family protein)
- AT1G60740 (Thioredoxin superfamily protein)
- SOT17 (sulfotransferase 17)
- AT4G39280 (phenylalanyl-tRNA synthetase, putative / phenylalanine-tRNA ligase)
- TRM11
- ATKRS-1 (lysyl-tRNA synthetase 1)
- AT5G56350 (Pyruvate kinase family protein)
- GRF2
- AT5G18400 (Cytokine-induced anti-apoptosis inhibitor 1, Fe-S biogenesi)
- PFK6 (phosphofructokinase 6)
- PYR6 (P-loop containing nucleoside triphosphate hydrolases superfamily protein)
- MGL (methionine gamma-lyase)
- DRP4C (Dynamin related protein 4C)
- 5-FCL (5-formyltetrahydrofolate cycloligase)
- AT3G62960 (Thioredoxin superfamily protein)
- CNX5 (co-factor for nitrate, reductase and xanthine dehydrogenase 5)
- PUM21 (pumilio 21)
- AT5G08570 (Pyruvate kinase family protein)
- PUM1 (pumilio 1)
- AT5G63680 (Pyruvate kinase family protein)
- XIJ (P-loop containing nucleoside triphosphate hydrolases superfamily protein)
- TPX2
- PBP1
- HCS2 (holocarboxylase synthetase 2)
- AT3G55810 (Pyruvate kinase family protein)
- GSR2 (uncharacterized protein)
- PP2A-1 (protein phosphatase 2A-2)
- EDA36 (Pyridoxal phosphate (PLP)-dependent transferases superfamily protein)
- AT2G03770 (P-loop containing nucleoside triphosphate hydrolases superfamily protein)
- AT5G43690 (P-loop containing nucleoside triphosphate hydrolases superfamily protein)
- AT3G55650 (Pyruvate kinase family protein)
- AT1G76810 (eukaryotic translation initiation factor 2 (eIF-2) family protein)
- AT2G30540 (Thioredoxin superfamily protein)
- AT3G04050 (Pyruvate kinase family protein)
- AT3G61010 (Ferritin/ribonucleotide reductase-like family protein)
- PLP3b (thioredoxin domain PLP3B-like protein)
- AT3G62120 (Class II aaRS and biotin synthetases superfamily protein)
- UGP2 (UDP-glucose pyrophosphorylase 2)
- AT3G45080 (P-loop containing nucleoside triphosphate hydrolases superfamily protein)
- PUM13 (pumilio 13)
- ADL6 (dynamin-like protein 6)
- GRF1
- PFK3 (phosphofructokinase 3)
- PUM2 (pumilio 2)
- PUM20 (pumilio 20)
- GR1
- PFK2 (phosphofructokinase 2)
- AT1G29870 (tRNA synthetase class II (G, H, P and S) family protein)
- OASA2 (O-acetylserine (thiol) lyase (OAS-TL) isoform A2)
- DL1E (DYNAMIN-like 1E)
- PFK7 (phosphofructokinase 7)
- LAP1 (Cytosol aminopeptidase family protein)

Genes annotated directly: is active in, IBA | located in, ISS; IEA; ISM (10):
- FYPP1 (Calcineurin-like metallo-phosphoesterase superfamily protein)
- PYL4 (PYR1-like 4)
- PYL12 (PYR1-like 12)
- GRF11 (general regulatory factor 11)
- AT3G59950 (Peptidase family C54 protein)
- PYL6 (PYR1-like 6)
- PCK2 (phosphoenolpyruvate carboxykinase 2)
- PYL11 (PYR1-like 11)
- PFD1 (PREFOLDIN 1)
- CKL6 (casein kinase I-like 6)

Genes annotated directly: located in, IDA; IEA (4):
- AT1G54410 (dehydrin family protein)
- AT2G46690 (SAUR-like auxin-responsive protein family)
- FLR1 (Leucine-rich repeat (LRR) family protein)
- TPS1 (trehalose-6-phosphate synthase)

Genes annotated directly: located in, IEA; ISS; ISM (4):
- PPa2 (pyrophosphorylase 2)
- PPa3 (pyrophosphorylase 3)
- PPa4 (pyrophosphorylase 4)
- PPa5 (pyrophosphorylase 5)

Shown not to apply (2):
- WAV2 (alpha/beta-Hydrolases superfamily protein)
- TFIIIA (transcription factor IIIA)

Identifier: GO:0005737
Parent terms: is a cellular anatomical structure; part of intracellular anatomical structure
Child terms with annotated genes: cytoplasmic ubiquitin ligase complex (5); protein phosphatase type 1 complex (6); cytoplasmic exosome (RNase complex) (9); phagophore assembly site (25); mitochondrion (4618); vacuole (1165); endoplasmic reticulum (1412); endoplasmic reticulum-Golgi intermediate compartment (18); Golgi apparatus (1381); cytosol (2912); eukaryotic translation initiation factor 2 complex (9); eukaryotic translation initiation factor 2B complex (9); eukaryotic translation initiation factor 3 complex (22); eukaryotic translation elongation factor 1 complex (4); nascent polypeptide-associated complex (7); cytoplasmic microtubule (77); cell cortex (138); acetolactate synthase complex (1); anthranilate synthase complex (2); carbamoyl-phosphate synthase complex (2); protein farnesyltransferase complex (3); Rab-protein geranylgeranyltransferase complex (5); acetyl-CoA carboxylase complex (4); phenylalanine-tRNA ligase complex (2); cell plate (48); phragmoplast (110); plastid (5666); preprophase band (30); eukaryotic translation initiation factor 4F complex (11); methionyl glutamyl tRNA synthetase complex (1); translation release factor complex (4); membrane coat (69); SNARE complex (57); SCAR complex (8); cytoplasmic vesicle (836); N-terminal protein acetyltransferase complex (9); Atg12-Atg5-Atg16 complex (3); proteasome storage granule (4); methylosome (1); pICln-Sm protein complex (7); SMN-Sm protein complex (12); urease complex (1); cytoplasmic ribonucleoprotein granule (223); microbody (371); endosperm protein body (4); RAVE complex (1); tricarboxylic acid cycle heteromeric enzyme complex (11); perinuclear region of cytoplasm (33); signal recognition particle (12); Ski complex (2); germ plasm (3); phagophore (6); cytosolic translation preinitiation complex (23); phosphopantothenoylcysteine decarboxylase complex (2); iron-sulfur cluster assembly complex (9); Atg1/ULK1 kinase complex (4)
